Structure: vas deferens cuboidal cell
Species: Caenorhabditis elegans
Database: Alliance of Genome Resources curated wild-type expression
Description: cell of cuboidal morphology in male vas deferens.
Identifier: WBbt:0008444
Parent terms: is a ves deferens cell

Genes expressed here (3):
- swm-1 (Serine protease inhibitor swm-1): (adult Ce, in situ reporter) PMID:30470702; (L4 larva Ce, in situ reporter) PMID:30470702; 1 more
- enpp-1 (Ectonucleotide pyrophosphatase/phosphodiesterase C27A7.1;NUC domain-containing protein): (Nematoda Life Stage, in situ reporter) PMID:35334227
- try-5 (Trypsin-like protease try-5): (Nematoda Life Stage, in situ reporter) PMID:30470702; (Nematoda Life Stage, in situ reporter) PMID:22125495
